GO term: chromosome organization
Species: Caenorhabditis elegans
Database: Gene Ontology annotations
Description: A process that is carried out at the cellular level that results in the assembly, arrangement of constituent parts, or disassembly of chromosomes, structures composed of a very long molecule of DNA and associated proteins that carries hereditary information. This term covers covalent modifications at the molecular level as well as spatial relationships among the major components of a chromosome.
Identifier: GO:0051276
Synonyms: chromosome organisation; DNA condensation
Parent terms: is a organelle organization
Child terms with annotated genes: nucleotide-excision repair, DNA damage recognition (1); sister chromatid segregation (80); transcription-dependent tethering of RNA polymerase II gene DNA at nuclear periphery (7); sister chromatid cohesion (29); chromosome condensation (26); telomere organization (26); maintenance of DNA repeat elements (3); kinetochore organization (26); chromosome organization involved in meiotic cell cycle (42); synaptonemal complex organization (7); DNA conformation change (7); mitochondrial chromosome packaging (1)
Aspect: biological process
Evidence codes: IBA biological aspect of ancestor; IDA direct assay; IEA electronic annotation; IGI genetic interaction; IMP mutant phenotype

Genes annotated directly (3):
- lem-2 (LEM protein 2): involved in, IDA PMID:21176223; IMP PMID:22171324
- him-6 (RecQ-like DNA helicase blm-1): involved in, IGI with top-3A PMID:11856370
- baf-1 (Barrier-to-autointegration factor 1): involved in, IMP PMID:10908652; IBA

Genes annotated directly: involved in, IEA (6):
- smc-6 (Structural maintenance of chromosomes protein 6 homolog smc-6)
- mix-1 (Mitotic chromosome and X-chromosome-associated protein mix-1)
- smc-3 (Structural maintenance of chromosomes protein 3)
- dpy-27 (Chromosome condensation protein dpy-27)
- him-1 (Structural maintenance of chromosomes protein 1)
- smc-4 (Structural maintenance of chromosomes protein 4)

Further genes annotated to more specific terms (180):
air-1, air-2, akir-1, atl-1, bir-1, bmk-1, brc-1, bub-1, C11G6.2, C27F2.10, capg-1, capg-2, ccep-290, cdc-14, cdl-1, ceh-37, chl-1, cin-4, cku-70, cku-80, clk-2, cls-1, cls-2, cls-3, coh-1,
coh-3, coh-4, cpar-1, csc-1, csr-1, ctf-8, cul-2, cyb-3, cyk-4, czw-1, dog-1, dpy-26, dpy-28, dscc-1, eco-1, elc-1, evl-14, F20D6.9, F35H10.5, F40F4.7, F54E7.9, fcd-2, garr-1, gpr-1, gpr-2,
gskl-1, hcp-1, hcp-2, hcp-3, hcp-4, hcp-6, hil-1, hil-2, hil-3, hil-4, hil-5, hil-6, him-10, him-14, him-18, him-3, his-24, his-69, his-70, his-71, his-72, his-74, hmg-5, htp-1, htp-2,
htp-3, ify-1, ima-2, kbp-1, kbp-2, kle-2, klp-15, klp-19, knl-1, knl-3, lab-1, lem-3, lin-5, lis-1, lpin-1, maph-9, mau-2, mcm-7, mel-28, mis-12, morc-1, mre-11, mrg-1, mrt-1, mrt-2,
msh-2, msh-5, msh-6, nasp-1, nasp-2, ndc-80, nmad-1, npp-10, npp-13, npp-15, npp-20, npp-5, npp-6, npp-8, paa-1, pif-1, pot-1, pot-2, pph-4.1, pptr-2, R03H10.6, R03H10.7, R05D3.12, R06C7.2, rad-50,
rad-51, rae-1, rbx-1, rec-8, rfs-1, rif-1.1, rif-1.2, rmd-1, rmh-1, rmif-2, rod-1, rpa-1, rsa-1, rsf-1, rtel-1, san-1, scc-1, scc-2, scc-3, sdc-3, sep-1, set-1, ska-1, smcl-1, smo-1,
spd-1, spd-3, spdl-1, syp-2, syp-3, syp-4, syp-5, T19C9.10, tac-1, tbg-1, tim-1, tofu-6, top-1, top-2, top-3A, top-3B, tpxl-1, trt-1, wapl-1, wrn-1, xpa-1, Y116F11A.1, ZC155.2, zen-4, zhp-1,
zhp-2, zhp-3, zhp-4, zwl-1, zyg-11
